Disease: TNK2-related epilepsy with severe cognitive regression
Species: Homo sapiens
Database: Orphanet rare diseases and associated genes
Description: Infantile-onset mesial temporal lobe epilepsy with severe cognitive regression is a rare monogenic disease with infantile-onset pharmacoresistant focal seizures of mesial temporal lobe onset manifesting with unresponsiveness, hypertonia and automatisms and cognitive regression soon after seizure onset leading to severe intellectual disability with behavioral abnormalities.
Identifier: ORPHA:391316
Parent terms: is a Monogenic disease with epilepsy

Associated genes (1):
- TNK2 (tyrosine kinase non receptor 2): disease-causing germline mutation(s), PMID:23686771
